Disease: tracheal stenosis
Species: Drosophila melanogaster
Database: Alliance of Genome Resources disease annotations
Description: A pathological narrowing of the TRACHEA.
Identifier: DOID:3227
Synonyms: stenosis of trachea; Tracheal Stenoses
Parent terms: is a tracheal disease
Child terms with annotated genes: spondyloepimetaphyseal dysplasia with tracheal stenosis and ectodermal dysplasia (1)
Evidence codes: IEA electronic annotation

Associated genes (1):
- Dop1R1 (Dopamine 1-like receptor 1): marker via orthology, IEA based on Drd1 (Rno)

Further genes annotated to more specific terms (1):
- CG14613 (uncharacterized protein)
